Set: rhombomere 4 morphogenesis
Species: Danio rerio
Database: FishEnrichr library Phenotype GeneRIF
Set type: genes linked to the term through PubMed papers that mention both

Genes (15):
cyp26c1, egr2b, irx1b, vangl2, pbx2, notch1a, spry4, tshz3b, olig2, irx7, pbx4, med12, meis1b, hoxb4a, rest
